Set: HS3ST2
Species: Homo sapiens
Database: Harmonizome dataset Pathway Commons Protein-Protein Interactions
Description: heparan sulfate (glucosamine) 3-O-sulfotransferase 2. Heparan sulfate biosynthetic enzymes are key components in generating a myriad of distinct heparan sulfate fine structures that carry out multiple biologic activities. The enzyme encoded by this gene is a member of the heparan sulfate biosynthetic enzyme family. It is a type II integral membrane protein and possesses heparan sulfate glucosaminyl 3-O-sulfotransferase activity. This gene is expressed predominantly in brain and may play a role in the nervous system. [provided by RefSeq, Jul 2008] (NCBI Entrez Gene Database, 9956)
Link: http://www.ncbi.nlm.nih.gov/gene/9956
Set type: interacting protein
Association: protein-protein associations from low-throughput or high-throughput protein-protein interaction data
Measurement: association by data aggregation

Genes (14):
- GPC1 (glypican 1)
- AGRN (agrin)
- GPC4 (glypican 4)
- HSPG2 (heparan sulfate proteoglycan 2)
- SDC4 (syndecan 4)
- GPC5 (glypican 5)
- SDC3 (syndecan 3)
- GPC6 (glypican 6)
- MYC (MYC proto-oncogene, bHLH transcription factor)
- SDC2 (syndecan 2)
- GPC2 (glypican 2)
- SDC1 (syndecan 1)
- GPC3 (glypican 3)
- MAX (MYC associated transcriptional regulator X)
